Gene list: abnormal eye morphology
Species: Mus musculus (genes given as human orthologs)
Database: Harmonizome dataset MPO Gene-Phenotype Associations
Description: A structural anomaly of the eye. (Human Phenotype Ontology, HP_0012372)
Link: http://www.informatics.jax.org/searches/Phat.cgi?id=MP:0002092
Set type: phenotype
Association: gene-phenotype associations from phenotyping studies of knockout mice
Measurement: association by various assays depending on phenotype

Genes (967):
FAM20B, MPP4, PTPN2, NRARP, SPI1, HHAT, NOS1, CDK5RAP2, COL4A2, SHARPIN, SLC1A1, CNBP, EDNRB, NDUFS4, ANGPT2, PTK7, SHH, EGFL7, MYO10, MYO7A, OPTC, PLP1, MAF, CRIM1, IFT54,
WNT7B, GUCY2D, TGFA, MCOLN1, OPN1SW, AFF1, PFDN5, ZIC5, ASIC2, CHSY1, CRB2, GGT1, IL6ST, RAB29, BRD1, SPNS2, TULP1, CSTB, TRAF6, RUFY2, VLDLR, KAT14, CDC14B, TBC1D20, POU2F1,
NAGLU, PTPRF, BUB1B, ATRAID, LIF, NOS2, GLRX, RDH12, GFRA2, PEDS1, GDF6, CASK, CRX, PRKAB1, DAB1, INHBB, SOAT1, CYP1B1, INTU, PEX3, HIP1, XXYLT1, MYCN, GSR, RNF169,
PAX6, POU4F2, CRB1, FGF9, ARL6, NTRK3, MFSD8, CRYGD, TYRP1, GSK3A, ENPP1, SLC4A7, COL2A1, IKZF2, ADK, PRPH2, RTBDN, CISD2, RARB, DNAJC5, LMO4, PROM1, KRT4, BLOC1S4, SORT1,
MTHFR, TRIM45, PRDM4, JMJD1C, NRL, LAMA1, CEP41, RPE65, KAT2A, FOS, TBC1D32, KAT6B, GDF2, HSF4, EYA1, MYBBP1A, NID1, MMP14, TTPA, EGFLAM, FOXE3, SLC45A2, LRAT, BMAL1, HYAL2,
CACNA2D4, NPC1, PAX2, MKKS, VPS33A, CITED2, MITF, RAB23, HS2ST1, TMEM231, LAMB2, ABI2, KLKB1, OAT, ARVCF, LAMC3, PIK3CG, NCDN, FBXO7, TCF7L1, BARX2, MBD4, SPARC, IL18, PRDX6,
CC2D2A, LARGE1, PSAP, ATOX1, PEX7, SLC4A4, LRP6, CLN8, INHBA, PROX1, SLX4, SLC30A4, HOXC13, SLC40A1, KRT14, PLG, PRLR, UBE3B, SERF1A, BFSP1, LCA5, ZIC3, FHL1, NAV2, RUNDC1,
ADAM17, CTNNB1, EPHA2, POLG2, EPHB2, BARHL2, APLN, BCL11B, GRIP1, DYNLL1, THBS1, TDRD7, ZNF182, CRYAA, FOXC2, PARL, FREM1, DNM2, NR2E3, UCHL3, ALDH16A1, LFNG, POMGNT1, DDR2, SERPINF1,
DGKD, RAX, RORB, IDUA, DLK1, CRYGC, FGF10, PRPF31, LHX2, EXT1, FOXA2, PDE6G, CDH23, CXCR2, ATOH7, ITGB2, ITGB5, GPX1, SSTR2, NCAM1, PCBD1, KERA, TLR4, BBS2, RPGRIP1L,
CNGB3, GPHN, AIPL1, SOS1, SEMA3E, GDF11, ALX1, RARA, TCF4, H2AX, GPR161, MAP3K1, ATXN7, CLIC4, NTN4, OSR2, LGR4, ALX4, FAS, PHC1, KIFAP3, SYNE1, CTSH, PPP1R13L, PRKCZ,
ERCC8, PTGS2, EDAR, PPARG, LEP, RARG, HES5, C1QTNF5, FGF11, AIRE, NRP1, CCDC66, ELP1, HHEX, TCF7, DHRS3, ASCC3, MYH9, GNB3, CRYBB2, RAD23B, CACNA1F, PDCD1, PTF1A, CEP290,
TULP3, TP53, OGN, NSUN2, SOX11, NMNAT2, HMX1, PANX1, CCL13, CNGA3, NOTCH2, EGR2, SDHC, RYBP, E2F1, TTLL4, EPHB1, SNIP1, MPI, COL8A2, JAG1, SLC9A8, HPS3, KDM4C, SH3BP2,
SCRIB, GRM1, HESX1, GJA8, GPR34, ABCA4, SSTR1, LRP2, DNMT3B, MKS1, DTNBP1, ADRB2, FBXO47, MYD88, CX3CR1, RYK, GRHL3, RGN, PLXNA2, IFT88, LEF1, NDP, RERE, MTERF4, EGR1,
CCN3, AP3B1, ABL1, CFTR, CRYAB, PEX1, AGL, VEGFB, KDM4B, ERRFI1, KXD1, ASIC3, CELSR1, CTSV, WHRN, DSC1, PGAP1, SEC24B, PIN1, CLN6, DCT, TKT, SP1, CCDC88A, FGFR3,
FLNA, PIK3C3, YDJC, TBX10, SRC, ACT, RBP3, VAX1, PPIA, DSTN, ATMIN, SLC1A3, RHOJ, MAN2B1, DCC, PIGN, PLAG1, SLC30A8, PHF20, ICAM1, RDH13, FREM2, SRSF4, SLC38A10, GAB1,
ARID1A, ERC2, SEMA5B, KMT2E, AP3D1, TP53BP2, RBP1, SLC4A11, SLC17A5, PTPN14, KLHDC2, RPGRIP1, SECISBP2, RP1L1, EPAS1, CDKN2A, PRPF3, FLT1, CROCC, OPA3, AGTPBP1, OTX2, RPGR, MIB2, ZFP36,
TGFB2, NTRK1, PKNOX1, THRB, CHST6, MMP2, LMO7, CAMP, STAT1, CCR2, FOXN4, EGFR, MCPH1, NCOA6, GFRA3, CLCN2, DCBLD2, ITGB4, LHFPL2, FOXD1, FGFR2, BFSP2, PLK2, PDGFB, PRSS56,
COL5A2, WDPCP, MAL, ROCK1, DNASE1L2, RAF1, FANCA, KDM4D, PTPN11, AGAP1, ID3, ANK2, MEIS1, IFT57, SCD, USP42, KLHL20, NHS, CPAP, FOXF2, IFNG, OSTM1, CHTOP, VSX2, RELN,
CLK1, GRHL2, NR1D2, PRMT3, B9D2, PFAS, MED1, BBS5, CEBPE, HECTD1, ANKRD11, LPCAT1, SLC12A6, HSPG2, EMID1, FASLG, HR, SNX17, NGFR, TSPAN12, NOS3, GJE1, CFL1, MYSM1, WDR19,
SFRP1, NXNL2, PDE6B, CASR, NFIX, FES, GSTA3, HSD17B4, CNGB1, BEST1, NKIRAS2, LUM, TGFB1, STAMBP, CHM, SERPINC1, NXN, SCYL1, PSIP1, GNPTAB, ATP8A1, NTRK2, ABCA5, LMNA, GUCY1A1,
OPN4, NOS1AP, ANKRD12, ADGRF5, NAT1, CHRNA3, NDRG1, HPS5, SGSH, RAG1, LIMK2, FIGN, CDO1, BRD4, DDIT4, ASXL1, PHACTR4, NCSTN, ATP11A, SCN1B, AHI1, DPY19L3, CASP6, TFAP2A, TMC1,
ANGPTL4, MYH10, NFIB, VAV2, NEB, SMG1, HPS1, MYF5, PXDN, COL4A5, EP300, CBS, RELA, CLEC16A, TSFM, CRYGB, FOXC1, TICAM1, LMX1B, DYNC2H1, MMP7, TIMP3, RS1, MTA1, SORD,
DKK1, ALKBH1, TWIST2, PANK2, UNC119, CASQ2, F3, AGPS, CRYBA1, TRAF3IP2, ERCC6, CDH13, NSDHL, NRTN, ABCD1, ACHE, MBNL1, ROR2, SNAP25, AHR, SFN, ALDH1A3, C1orf198, FOXP3, CPOX,
TFAM, ARTN, SMO, PRKCH, RXRA, CDKN1C, ARSB, DNASE2B, HPS4, SETMAR, LYST, LUZP1, USH2A, GRK1, ZRANB2, PITX3, FMOD, LAMC1, SOCS1, SELENOF, PRDM16, APOE, SIX1, NPHP1, KMT2C,
NCAPH, IGF2, ZNF175, MAP1B, PGF, PHYKPL, ACTN4, VSX1, MIP, ROCK2, PDE6C, EGLN3, TRAPPC6A, DKK2, SAV1, GJA1, PTCH1, ADAMTS9, HMGB1, FANCI, SPTBN4, IFT122, SMAD2, ADAM15, NFKBIZ,
GLCE, TYR, ALDH18A1, RRAS2, ASPA, HPS6, DDX55, CD44, EDA, AIFM1, RHO, KITLG, IDS, ELK4, SLC4A3, HS6ST1, DOT1L, SH3PXD2B, FZD4, CD46, NPM1, IFNAR1, HES1, RETREG3, LIM2,
SAXO6, NUBP1, TP63, MYF6, SOD2, NECTIN1, SLC39A4, L1CAM, CABP4, DSCAML1, ASNS, MRPL10, PITX2, DCTN5, MAPT, TBX15, CLN3, TMEM107, FBXO11, GAP43, ALMS1, SOX2, PAH, FRS2, AXIN2,
B9D1, PER2, TCTN2, JUN, SAG, FOXP2, CD320, JMJD6, BMP4, ATF4, BNC1, CYP26B1, DDC, IL6, PDE6A, LRP5, DSG1, FOXL2, SATB1, IFT140, TENM2, SEMA4A, MARCKS, BBS1, UCP1,
APAF1, NIPBL, DOCK5, ECE1, TMEM79, INS, CHRNA9, MSX1, OVOL2, ARHGEF15, ATP8A2, CHD7, PRPF8, CTSD, TMC8, BCAR3, COL18A1, CHD2, KDM2B, FA2H, FRAS1, SLC35F6, NMNAT1, EGR3, ITGB1,
FOXN1, CD36, COL4A3, NEUROD1, DNAH11, VEGFA, MERTK, DLG1, NOG, BMP7, TRIM2, PMEL, IRX5, MARCKSL1, PPT1, KIF7, MAB21L2, ARHGAP25, NRG1, RB1, MMP9, GJA10, NEU1, MAPK8IP3, TREX1,
FUZ, ELOVL4, NOTCH1, GALNS, CFH, PCSK6, FAT1, CHUK, SNAI2, TCOF1, EDARADD, NPHP4, BMPR1B, PDGFC, CTNS, ALCAM, CFAP36, CCND1, NFATC3, GMNN, P4HTM, ARHGEF4, CYB561, DBH, RP1,
MARCHF5, FOXG1, PRIMPOL, SIX5, PDGFRB, LPAR1, SKI, INPP5E, NGF, RND3, CRKL, AHCYL1, BSN, SIRT6, SEMA6A, RPS7, BMPER, BIN3, TFB1M, GLI3, CLCN7, NF1, IRX6, OPA1, SMOC1,
DPT, TOM1L2, POR, LDLR, RLBP1, SLC24A5, CD28, CDKN1B, MAB21L1, SOX1, NR2E1, BBS4, ACTA1, SETD4, SIX6, DLL4, ALDH3A2, ERCC2, RDH10, NRCAM, VAX2, TWSG1, FAM117B, GSX1, BHLHE22,
DISP1, GNGT1, GPNMB, NXNL1, CHRM3, PIAS2, EHD1, CLCN3, CP, ROM1, FKRP, MEGF10, MFRP, CSK, KL, CTNNBIP1, GNPAT, RD3, ITGA6, CRYBA2, CASP3, TRPC4AP, SV2B, PTPN13, BBIP1,
NOSTRIN, ACER1, ZEB1, RAB38, TRPC3, CCR7, PATL2, CYP7A1, MT-ND6, HOXA5, ARHGAP35, GJD2, GNAT1, VANGL2, FOLR1, BLOC1S3, ITGB3, BHLHE23, DPP9, IFT172, XBP1, BLOC1S6, ORAI1, FGFR1, SFTPC,
COL4A1, STRA6, ZNF106, MEGF11, KDM8, SLC20A2, GPR143, FKBP8, FST, ZNRF3, ANPEP, FAM151B, PLXNA4, OCA2, XRCC5, PLAU, DMD, EFEMP1, BBS12, IL10, FSCN2, ACVR2A, B4GALNT3, MSX2, EPB41L5,
PRNP, DPH1, ALX3, PLAT, BLOC1S5, KIF14, SREBF2, FH, PDC, NKX6-2, PIK3CA, FANCD2, RGS7, FAT3, GPR37L1, SMARCA4, CDHR1, ABCC6, BCL2, TUB, OTX1, PDPK1, PLTP, LRIG1, CECR2,
FYN, RHOB, DSCAM, KRT12, MUC5AC, CCR5, ADORA2A, SFRP2, ITGB1BP1, BRAF, PYGO2, SOD1, SIRT1, SLC39A13, KIT, FABP3, USH1C, TTC8, XPA, NDST1, RUNX2, TP73, PHOX2B, COL8A1, GUCA1A,
SLC6A6, NECTIN3, RPL24, CRYGA, CRIPTO, SIX3, AADAT, CLSTN1, GTF2IRD1, GAS1, DST, DSG3, CSNK2A1, GNAT2, ARL3, ATP1B2, CRYGS
